# mesoderm morphogenesis

Organism: Danio rerio
Source: Gene Ontology annotations
Aspect: biological process
Evidence codes: IMP mutant phenotype

The process in which the anatomical structures of the mesoderm are generated and organized.

Genes annotated directly (4):
- dact2 (dishevelled binding antagonist of beta catenin 2): acts upstream of or within, IMP PMID:15459392
- acvr1l (activin A receptor, type 1 like): acts upstream of or within, IMP PMID:11165484
- quob (quattro b): acts upstream of or within, IMP PMID:15380064
- cdh2 (cadherin 2, type 1, N-cadherin (neuronal)): acts upstream of or within, IMP PMID:18045497

Further genes annotated to more specific terms (23):
tdgf1, tbx16l, tbxta, rock2a, msgn1, dand5, acvr1ba, apela, hoxd4a, vsx1, lclat1, foxa2, smad2, aggf1, etv5a, tll1, efna5b, tal1, epha3, smad4a, wnt8a, erg, foxh1

Identifier: GO:0048332
Parent terms: is a tissue morphogenesis; part of mesoderm development
Child terms with annotated genes: mesoderm formation (22); axial mesoderm morphogenesis (3); mesoderm structural organization (1); paraxial mesoderm morphogenesis (3)
